# long-chain fatty acid metabolic process

Organism: Homo sapiens
Source: Gene Ontology annotations
Aspect: biological process
Evidence codes: IBA biological aspect of ancestor; IDA direct assay; IEA electronic annotation; IMP mutant phenotype; ISS sequence or structural similarity

The chemical reactions and pathways involving a long-chain fatty acid. A long-chain fatty acid has an aliphatic tail containing 13 to 22 carbons.

Genes annotated directly (23):
- ACAD9 (acyl-CoA dehydrogenase family member 9): involved in, IDA PMID:16020546
- ACOT1 (acyl-CoA thioesterase 1): involved in, IDA PMID:16940157; IBA
- ACOT2 (acyl-CoA thioesterase 2): involved in, IDA PMID:16940157; IBA
- ACOT4 (acyl-CoA thioesterase 4): involved in, IDA PMID:16940157; IBA
- ACOT9 (acyl-CoA thioesterase 9): involved in, ISS
- ACSBG1 (acyl-CoA synthetase bubblegum family member 1): involved in, IDA PMID:10954726; IDA PMID:24269233
- ACSL1 (acyl-CoA synthetase long chain family member 1): involved in, IDA PMID:22022213; IDA PMID:24269233; IBA; IEA
- ACSL3 (acyl-CoA synthetase long chain family member 3): involved in, IMP PMID:22633490; ISS; IBA
- ACSL4 (acyl-CoA synthetase long chain family member 4): involved in, IMP PMID:22633490; IDA PMID:24269233; IBA; IEA
- ACSL5 (acyl-CoA synthetase long chain family member 5): involved in, IDA PMID:17681178; IMP PMID:22633490; IDA PMID:24269233; IEA
- ACSL6 (acyl-CoA synthetase long chain family member 6): involved in, IDA PMID:20429931; IMP PMID:22633490; IDA PMID:24269233; IBA
- CPT1A (carnitine palmitoyltransferase 1A): involved in, IDA PMID:11350182; IEA
- CPT2 (carnitine palmitoyltransferase 2): involved in, IDA PMID:20538056
- CYP1A1 (cytochrome P450 family 1 subfamily A member 1): involved in, IDA PMID:18577768
- CYP2C19 (cytochrome P450 family 2 subfamily C member 19): involved in, IDA PMID:18577768
- CYP2E1 (cytochrome P450 family 2 subfamily E member 1): involved in, IDA PMID:18577768
- CYP4A11 (cytochrome P450 family 4 subfamily A member 11): involved in, IDA PMID:18433732
- CYP4F12 (cytochrome P450 family 4 subfamily F member 12): involved in, ISS
- CYP4F2 (cytochrome P450 family 4 subfamily F member 2): involved in, IDA PMID:18433732
- PNPLA3 (patatin like domain 3, 1-acylglycerol-3-phosphate O-acyltransferase): involved in, IDA (has input lysophosphatidic acid; has input oleoyl-CoA; has input lysophosphatidic acid; has input linoleoyl-CoA; has input lysophosphatidic acid) PMID:22560221; IEA
- SLC27A2 (solute carrier family 27 member 2): involved in, IDA PMID:22022213; IBA
- SLC27A3 (solute carrier family 27 member 3): involved in, IDA PMID:23936004; IBA
- SLC27A4 (solute carrier family 27 member 4): involved in, IDA PMID:22022213; IBA

Genes annotated directly: involved in, IEA (4):
- ALOX15B (arachidonate 15-lipoxygenase type B)
- ACSF2 (acyl-CoA synthetase family member 2)
- ACSM1 (acyl-CoA synthetase medium chain family member 1)
- ALOX5 (arachidonate 5-lipoxygenase)

Genes annotated directly: involved in, IBA (4):
- ACOT6 (acyl-CoA thioesterase 6)
- SLC27A6 (solute carrier family 27 member 6)
- SLC27A5 (solute carrier family 27 member 5)
- SLC27A1 (solute carrier family 27 member 1)

Further genes annotated to more specific terms (80):
- PTGS1 (prostaglandin-endoperoxide synthase 1)
- ASAH2 (N-acylsphingosine amidohydrolase 2)
- GSTM2 (glutathione S-transferase mu 2)
- PTGES (prostaglandin E synthase)
- PTGES2 (prostaglandin E synthase 2)
- CYP2D6 (cytochrome P450 family 2 subfamily D member 6 (gene/pseudogene))
- ALOX12B (arachidonate 12-lipoxygenase, 12R type)
- PTGIS (prostaglandin I2 synthase)
- SIGMAR1 (sigma receptor chaperone 1)
- PTGS2 (prostaglandin-endoperoxide synthase 2)
- FADS1 (fatty acid desaturase 1)
- ALOX12 (arachidonate 12-lipoxygenase, 12S type)
- CYP4Z1 (cytochrome P450 family 4 subfamily Z member 1)
- ELOVL2 (ELOVL fatty acid elongase 2)
- CYP2S1 (cytochrome P450 family 2 subfamily S member 1)
- ELOVL6 (ELOVL fatty acid elongase 6)
- GSTA1 (glutathione S-transferase alpha 1)
- CYP1B1 (cytochrome P450 family 1 subfamily B member 1)
- PRXL2B (peroxiredoxin like 2B)
- CYP3A4 (cytochrome P450 family 3 subfamily A member 4)
- GSTM4 (glutathione S-transferase mu 4)
- CYP2A7 (cytochrome P450 family 2 subfamily A member 7)
- ALOXE3 (arachidonate epidermal lipoxygenase 3)
- LTC4S (leukotriene C4 synthase)
- MGST3 (microsomal glutathione S-transferase 3)
- ABHD6 (abhydrolase domain containing 6, acylglycerol lipase)
- MGLL (monoglyceride lipase)
- FAAH (fatty acid amide hydrolase)
- CYP2U1 (cytochrome P450 family 2 subfamily U member 1)
- CYP2A13 (cytochrome P450 family 2 subfamily A member 13)
- PLA2G4C (phospholipase A2 group IVC)
- AIG1 (androgen induced 1)
- PLA2G4A (phospholipase A2 group IVA)
- ACOT7 (acyl-CoA thioesterase 7)
- PLA2G2F (phospholipase A2 group IIF)
- ADTRP (androgen dependent TFPI regulating protein)
- GPX1 (glutathione peroxidase 1)
- CYP4F3 (cytochrome P450 family 4 subfamily F member 3)
- ABHD12 (abhydrolase domain containing 12, lysophospholipase)
- PTGR1 (prostaglandin reductase 1)
- GSTM1 (glutathione S-transferase mu 1)
- CYP4F11 (cytochrome P450 family 4 subfamily F member 11)
- CTHRC1 (collagen triple helix repeat containing 1)
- ACSBG2 (acyl-CoA synthetase bubblegum family member 2)
- ALOX15 (arachidonate 15-lipoxygenase)
- PTGDS (prostaglandin D2 synthase)
- ABCD3 (ATP binding cassette subfamily D member 3)
- ELOVL1 (ELOVL fatty acid elongase 1)
- DAGLA (diacylglycerol lipase alpha)
- PLA2G4B (phospholipase A2 group IVB)
- ACADL (acyl-CoA dehydrogenase long chain)
- ACAA1 (acetyl-CoA acyltransferase 1)
- ACOT8 (acyl-CoA thioesterase 8)
- AWAT1 (acyl-CoA wax alcohol acyltransferase 1)
- CYP2C18 (cytochrome P450 family 2 subfamily C member 18)
- CYP2F1 (cytochrome P450 family 2 subfamily F member 1)
- PTGES3 (prostaglandin E synthase 3)
- HPGDS (hematopoietic prostaglandin D synthase)
- CYP2B6 (cytochrome P450 family 2 subfamily B member 6)
- SCP2 (sterol carrier protein 2)
- CYP4F8 (cytochrome P450 family 4 subfamily F member 8)
- DAGLB (diacylglycerol lipase beta)
- CYP2A6 (cytochrome P450 family 2 subfamily A member 6)
- GPX4 (glutathione peroxidase 4)
- FADS2 (fatty acid desaturase 2)
- HACL1 (2-hydroxyacyl-CoA lyase 1)
- PLA2G10 (phospholipase A2 group X)
- ELOVL3 (ELOVL fatty acid elongase 3)
- CYP1A2 (cytochrome P450 family 1 subfamily A member 2)
- CYP2C9 (cytochrome P450 family 2 subfamily C member 9)
- ABCD1 (ATP binding cassette subfamily D member 1)
- EPHX1 (epoxide hydrolase 1)
- ELOVL5 (ELOVL fatty acid elongase 5)
- CYP2D7 (cytochrome P450 family 2 subfamily D member 7 (gene/pseudogene))
- GSTP1 (glutathione S-transferase pi 1)
- PNPLA8 (patatin like domain 8, phospholipase A2)
- CYP2J2 (cytochrome P450 family 2 subfamily J member 2)
- CYP4A22 (cytochrome P450 family 4 subfamily A member 22)
- FAAH2 (fatty acid amide hydrolase 2)
- CYP2C8 (cytochrome P450 family 2 subfamily C member 8)

Identifier: GO:0001676
Synonyms: long-chain fatty acid metabolism
Parent terms: is a fatty acid metabolic process
Child terms with annotated genes: arachidonate metabolic process (61); leukotriene B4 metabolic process (5); alpha-linolenic acid metabolic process (10); long-chain fatty acid catabolic process (8); long-chain fatty acid biosynthetic process (26); linoleic acid metabolic process (19); leukotriene A4 metabolic process (2); phytanic acid metabolic process (2); lipoxin A4 metabolic process (5); lipoxin B4 metabolic process (2)
